Organism: Homo sapiens
Source: miEAA, GO Annotations indirect mature

microRNAs (440):
hsa-miR-4251, hsa-miR-548w, hsa-miR-7113-5p, hsa-miR-92a-2-5p, hsa-miR-5685, hsa-miR-526b-5p, hsa-miR-3529-3p, hsa-miR-615-3p, hsa-miR-519a-3p, hsa-miR-2467-5p, hsa-miR-762, hsa-miR-577, hsa-miR-6134, hsa-miR-654-5p, hsa-miR-6721-5p, hsa-miR-589-5p, hsa-miR-6813-5p, hsa-miR-98-5p, hsa-miR-19a-5p, hsa-miR-496, hsa-miR-340-5p, hsa-miR-6782-5p, hsa-miR-4457, hsa-miR-6129, hsa-miR-6728-3p,
hsa-miR-877-5p, hsa-miR-92b-3p, hsa-miR-4690-3p, hsa-miR-4768-5p, hsa-miR-301b-3p, hsa-miR-146a-5p, hsa-miR-4510, hsa-miR-4699-3p, hsa-miR-188-5p, hsa-miR-513b-5p, hsa-miR-9500, hsa-miR-373-5p, hsa-miR-548a-5p, hsa-miR-22-5p, hsa-miR-944, hsa-miR-4441, hsa-miR-3689b-5p, hsa-miR-331-3p, hsa-miR-132-3p, hsa-miR-548ae-5p, hsa-miR-6873-3p, hsa-miR-6893-3p, hsa-miR-4766-5p, hsa-miR-6884-5p, hsa-miR-4649-3p,
hsa-miR-4487, hsa-miR-548ac, hsa-miR-4660, hsa-miR-616-5p, hsa-miR-6878-5p, hsa-miR-8052, hsa-miR-4446-5p, hsa-miR-93-5p, hsa-miR-1226-3p, hsa-miR-150-3p, hsa-miR-519d-3p, hsa-miR-6875-3p, hsa-miR-4760-5p, hsa-miR-6809-5p, hsa-miR-4698, hsa-miR-548ap-3p, hsa-miR-488-5p, hsa-miR-335-5p, hsa-miR-942-5p, hsa-miR-4662a-3p, hsa-miR-6784-3p, hsa-miR-6500-3p, hsa-miR-6511a-5p, hsa-miR-155-3p, hsa-miR-6885-5p,
hsa-miR-5590-3p, hsa-miR-6825-5p, hsa-miR-128-3p, hsa-miR-8061, hsa-miR-5011-5p, hsa-miR-6887-3p, hsa-miR-423-3p, hsa-miR-766-3p, hsa-miR-15a-5p, hsa-miR-4777-3p, hsa-miR-609, hsa-miR-654-3p, hsa-miR-671-5p, hsa-let-7e-5p, hsa-miR-1285-3p, hsa-miR-6834-5p, hsa-miR-371a-5p, hsa-miR-4498, hsa-miR-382-5p, hsa-miR-371b-5p, hsa-miR-484, hsa-miR-548h-5p, hsa-miR-526b-3p, hsa-miR-6767-3p, hsa-miR-4708-3p,
hsa-miR-221-3p, hsa-miR-296-3p, hsa-miR-6862-3p, hsa-miR-20a-5p, hsa-miR-5582-3p, hsa-miR-3617-5p, hsa-miR-6879-5p, hsa-miR-548k, hsa-miR-3665, hsa-miR-6756-3p, hsa-miR-182-5p, hsa-miR-142-5p, hsa-miR-557, hsa-miR-885-3p, hsa-miR-5088-3p, hsa-miR-4795-3p, hsa-miR-4739, hsa-miR-3919, hsa-miR-548ay-5p, hsa-miR-518a-5p, hsa-miR-4455, hsa-miR-191-3p, hsa-miR-6802-3p, hsa-miR-20b-5p, hsa-miR-365a-5p,
hsa-miR-5585-3p, hsa-miR-3664-5p, hsa-miR-548b-5p, hsa-miR-548as-5p, hsa-miR-548l, hsa-miR-3191-5p, hsa-miR-10a-5p, hsa-miR-6828-5p, hsa-miR-3614-5p, hsa-miR-548e-3p, hsa-miR-6511a-3p, hsa-miR-548ah-5p, hsa-miR-30c-5p, hsa-miR-378g, hsa-miR-6894-5p, hsa-miR-502-5p, hsa-miR-5001-5p, hsa-miR-5787, hsa-miR-3679-3p, hsa-miR-3680-3p, hsa-miR-6771-5p, hsa-miR-548c-5p, hsa-miR-548ar-5p, hsa-miR-612, hsa-miR-6511b-3p,
hsa-miR-212-3p, hsa-miR-130b-3p, hsa-miR-6801-5p, hsa-miR-224-3p, hsa-miR-6842-5p, hsa-miR-664a-5p, hsa-miR-222-3p, hsa-miR-4530, hsa-miR-342-3p, hsa-miR-92a-3p, hsa-miR-3692-3p, hsa-miR-4279, hsa-miR-522-3p, hsa-miR-5696, hsa-miR-6851-5p, hsa-miR-29a-5p, hsa-miR-548au-5p, hsa-miR-7-2-3p, hsa-miR-548t-5p, hsa-miR-6510-3p, hsa-miR-4722-5p, hsa-miR-4704-3p, hsa-miR-4486, hsa-miR-520a-5p, hsa-miR-3929,
hsa-miR-3689f, hsa-miR-3176, hsa-miR-4520-2-3p, hsa-miR-548aw, hsa-miR-6883-3p, hsa-miR-3139, hsa-miR-193b-3p, hsa-miR-548f-3p, hsa-miR-3187-5p, hsa-miR-548bb-5p, hsa-miR-6840-3p, hsa-miR-485-5p, hsa-miR-527, hsa-miR-4478, hsa-miR-3667-3p, hsa-miR-660-3p, hsa-miR-4763-3p, hsa-miR-626, hsa-miR-6764-5p, hsa-miR-6753-5p, hsa-miR-642a-5p, hsa-miR-7977, hsa-miR-30e-5p, hsa-miR-6127, hsa-miR-3941,
hsa-miR-1910-3p, hsa-miR-548a-3p, hsa-miR-372-5p, hsa-miR-548o-5p, hsa-miR-6779-5p, hsa-miR-3666, hsa-miR-17-5p, hsa-miR-4751, hsa-miR-6778-3p, hsa-miR-93-3p, hsa-miR-8080, hsa-miR-6833-3p, hsa-miR-3065-5p, hsa-miR-100-5p, hsa-miR-1915-3p, hsa-miR-4492, hsa-miR-512-5p, hsa-miR-6772-5p, hsa-miR-548ap-5p, hsa-miR-769-3p, hsa-miR-4672, hsa-miR-4756-5p, hsa-miR-324-5p, hsa-miR-7855-5p, hsa-miR-559,
hsa-miR-26b-5p, hsa-let-7b-5p, hsa-miR-495-5p, hsa-miR-6863, hsa-miR-3685, hsa-miR-506-5p, hsa-miR-450b-5p, hsa-miR-548d-3p, hsa-miR-504-5p, hsa-miR-548av-5p, hsa-miR-7847-3p, hsa-miR-544b, hsa-miR-8054, hsa-let-7a-5p, hsa-miR-6808-5p, hsa-miR-6752-5p, hsa-miR-214-3p, hsa-miR-374b-5p, hsa-miR-3689d, hsa-miR-6873-5p, hsa-miR-4789-3p, hsa-miR-4643, hsa-miR-3184-5p, hsa-miR-3180-5p, hsa-miR-7153-5p,
hsa-miR-6845-3p, hsa-miR-19b-3p, hsa-miR-1207-5p, hsa-miR-103a-2-5p, hsa-miR-519c-3p, hsa-miR-466, hsa-miR-6130, hsa-miR-892c-5p, hsa-miR-548aa, hsa-miR-18a-3p, hsa-miR-21-5p, hsa-miR-665, hsa-miR-5189-5p, hsa-miR-125b-5p, hsa-miR-1827, hsa-miR-125b-2-3p, hsa-miR-605-3p, hsa-miR-548n, hsa-miR-2355-5p, hsa-miR-19b-1-5p, hsa-miR-548am-5p, hsa-miR-16-5p, hsa-miR-3200-5p, hsa-miR-8071, hsa-miR-7160-5p,
hsa-miR-1260b, hsa-miR-744-5p, hsa-miR-3609, hsa-miR-548t-3p, hsa-miR-935, hsa-miR-1909-3p, hsa-miR-6875-5p, hsa-miR-3166, hsa-miR-548az-3p, hsa-miR-708-5p, hsa-miR-4710, hsa-miR-3074-5p, hsa-miR-328-3p, hsa-miR-4477a, hsa-miR-7-1-3p, hsa-miR-1277-5p, hsa-miR-371a-3p, hsa-miR-5690, hsa-miR-4520-3p, hsa-miR-1468-5p, hsa-miR-302b-5p, hsa-miR-4661-3p, hsa-miR-19b-2-5p, hsa-miR-146b-5p, hsa-miR-4667-3p,
hsa-miR-4522, hsa-miR-186-5p, hsa-miR-3619-5p, hsa-miR-4726-3p, hsa-miR-362-3p, hsa-miR-8485, hsa-miR-548aq-5p, hsa-miR-892b, hsa-miR-6722-3p, hsa-miR-6868-5p, hsa-miR-548ad-5p, hsa-miR-6133, hsa-miR-6853-3p, hsa-miR-3714, hsa-miR-338-3p, hsa-miR-4796-3p, hsa-miR-148a-5p, hsa-miR-423-5p, hsa-miR-498-5p, hsa-miR-6893-5p, hsa-miR-106a-5p, hsa-miR-361-5p, hsa-miR-19a-3p, hsa-miR-548ab, hsa-miR-548az-5p,
hsa-miR-548bb-3p, hsa-miR-548c-3p, hsa-miR-6734-5p, hsa-miR-6803-5p, hsa-miR-302d-5p, hsa-miR-940, hsa-miR-3157-5p, hsa-miR-130a-3p, hsa-miR-1321, hsa-miR-124-3p, hsa-miR-507, hsa-miR-4472, hsa-miR-486-3p, hsa-miR-548j-5p, hsa-miR-6888-3p, hsa-miR-6835-5p, hsa-miR-1229-3p, hsa-miR-548z, hsa-miR-2117, hsa-miR-301a-3p, hsa-miR-548i, hsa-miR-5006-3p, hsa-miR-3689a-5p, hsa-miR-6799-5p, hsa-miR-761,
hsa-miR-149-5p, hsa-miR-4272, hsa-miR-6754-5p, hsa-miR-3613-3p, hsa-miR-183-5p, hsa-miR-5196-5p, hsa-miR-324-3p, hsa-miR-548ar-3p, hsa-miR-641, hsa-miR-7848-3p, hsa-miR-3199, hsa-miR-6758-3p, hsa-miR-4694-3p, hsa-miR-30d-5p, hsa-miR-4756-3p, hsa-miR-6746-5p, hsa-miR-548h-3p, hsa-miR-6085, hsa-miR-365b-5p, hsa-miR-2467-3p, hsa-miR-101-3p, hsa-miR-6876-3p, hsa-miR-525-5p, hsa-miR-548ak, hsa-miR-298,
hsa-miR-1207-3p, hsa-miR-4447, hsa-miR-6795-3p, hsa-miR-3138, hsa-miR-195-5p, hsa-miR-541-3p, hsa-miR-3175, hsa-miR-8076, hsa-miR-6818-5p, hsa-miR-375-3p, hsa-miR-370-3p, hsa-miR-1-3p, hsa-miR-28-5p, hsa-miR-519b-3p, hsa-miR-4729, hsa-miR-627-3p, hsa-miR-3127-3p, hsa-miR-411-5p, hsa-miR-1224-5p, hsa-miR-4505, hsa-miR-1206, hsa-miR-454-3p, hsa-miR-3689e, hsa-miR-505-5p, hsa-miR-4783-3p,
hsa-miR-7110-5p, hsa-miR-548y, hsa-miR-4794, hsa-miR-328-5p, hsa-miR-4687-3p, hsa-miR-4774-3p, hsa-miR-548d-5p, hsa-miR-190a-3p, hsa-miR-4755-5p, hsa-miR-6089, hsa-miR-15b-5p, hsa-miR-3126-5p, hsa-miR-5004-5p, hsa-miR-4295, hsa-miR-329-3p, hsa-miR-3650, hsa-miR-4270, hsa-miR-6074, hsa-miR-1200, hsa-miR-936, hsa-miR-505-3p, hsa-miR-5197-5p, hsa-miR-3120-5p, hsa-miR-3936, hsa-miR-4747-5p,
hsa-miR-1301-3p, hsa-miR-2052, hsa-miR-3920, hsa-miR-106b-5p, hsa-miR-6751-5p, hsa-miR-185-3p, hsa-miR-6866-3p, hsa-miR-6860, hsa-miR-4316, hsa-miR-34b-3p, hsa-miR-6880-5p, hsa-miR-510-5p, hsa-miR-4324, hsa-miR-6826-3p, hsa-miR-3124-3p

microRNA set: ribosomal large subunit assembly (GO:0000027)
